# negative regulation of nitric oxide mediated signal transduction (GO:0010751)

Organism: Homo sapiens
Source: miEAA, GO Annotations indirect mature

microRNAs (117):
hsa-miR-335-5p, hsa-miR-198, hsa-miR-211-3p, hsa-let-7d-5p, hsa-miR-380-3p, hsa-miR-411-3p, hsa-miR-6754-5p, hsa-miR-5011-5p, hsa-miR-4495, hsa-miR-3665, hsa-miR-377-5p, hsa-miR-1205, hsa-miR-155-5p, hsa-miR-19b-3p, hsa-miR-21-5p, hsa-miR-92a-3p, hsa-miR-6766-5p, hsa-miR-1-3p, hsa-miR-3163, hsa-miR-92a-2-5p, hsa-miR-3149, hsa-miR-32-5p, hsa-miR-4747-3p, hsa-miR-675-3p, hsa-miR-488-5p,
hsa-miR-6083, hsa-miR-4290, hsa-miR-5003-5p, hsa-miR-4528, hsa-miR-491-5p, hsa-miR-4739, hsa-miR-1252-3p, hsa-miR-4257, hsa-miR-548c-3p, hsa-miR-6857-5p, hsa-miR-6752-3p, hsa-miR-92b-3p, hsa-miR-6756-5p, hsa-miR-642a-5p, hsa-miR-17-5p, hsa-miR-5680, hsa-miR-4756-5p, hsa-let-7e-5p, hsa-miR-190a-3p, hsa-miR-320c, hsa-miR-7-1-3p, hsa-miR-6511a-5p, hsa-miR-4302, hsa-let-7b-5p, hsa-miR-410-3p,
hsa-miR-1321, hsa-miR-487b-3p, hsa-miR-7113-3p, hsa-miR-6891-3p, hsa-miR-567, hsa-miR-1827, hsa-miR-6516-5p, hsa-miR-3065-5p, hsa-miR-648, hsa-miR-4655-5p, hsa-miR-6806-5p, hsa-miR-6086, hsa-miR-6825-5p, hsa-miR-4500, hsa-miR-509-3-5p, hsa-miR-6886-3p, hsa-miR-8084, hsa-miR-509-5p, hsa-miR-4537, hsa-miR-18a-3p, hsa-miR-30a-3p, hsa-miR-938, hsa-miR-452-3p, hsa-miR-297, hsa-miR-3612,
hsa-miR-30a-5p, hsa-miR-6733-3p, hsa-miR-766-5p, hsa-miR-650, hsa-let-7i-5p, hsa-miR-7106-3p, hsa-miR-6072, hsa-let-7f-5p, hsa-miR-6499-3p, hsa-miR-657, hsa-miR-3529-3p, hsa-miR-218-5p, hsa-miR-379-3p, hsa-miR-125a-3p, hsa-miR-19a-3p, hsa-miR-4418, hsa-miR-4458, hsa-miR-1277-5p, hsa-miR-4441, hsa-miR-2467-3p, hsa-miR-7-2-3p, hsa-let-7g-5p, hsa-miR-27b-3p, hsa-let-7c-5p, hsa-let-7a-5p,
hsa-miR-455-3p, hsa-miR-6734-3p, hsa-miR-6889-5p, hsa-miR-98-5p, hsa-miR-6777-5p, hsa-miR-182-5p, hsa-miR-3121-3p, hsa-miR-4637, hsa-miR-132-3p, hsa-miR-423-5p, hsa-miR-202-3p, hsa-miR-4270, hsa-miR-4276, hsa-miR-20a-5p, hsa-miR-1910-3p, hsa-miR-3609, hsa-miR-4450
